PMC7017203 F4
Homo sapiens, Enrichr library PFOCR Pathways 2023

Study: PMC7017203
Set type: genes read from a pathway figure of a published paper
Resource: https://pfocr.wikipathways.org/

Genes (10):
ATM, BRCA1, ING1, ING2, ING3, ING5, MDC1, MRE11, RNF8, XPA
